Posteriorly rotated ears (part 1 of 2)
Homo sapiens, Human Phenotype Ontology gene annotations

A type of abnormal location of the ears in which the position of the ears is characterized by posterior rotation (the superior part of the ears is rotated towards the back of the head, and the inferior part of the ears towards the front).

Identifier: HP:0000358
Synonyms: Ear, posterior angulation, increased; Ears rotated toward back of head; Posteriorly angulated ears; Posteriorly rotated; Posteriorly rotated auricles; Posteriorly-angulated ears
Parent terms: is a Abnormal location of ears

Genes with this phenotype in their diseases (494):
- ACAN: spondyloepimetaphyseal dysplasia, aggrecan type (OMIM:612813, 3/3); Spondyloepimetaphyseal dysplasia, aggrecan type (ORPHA:171866, very frequent)
- ACTB: ACTB-associated syndromic thrombocytopenia (OMIM:620475, 1/8)
- ACTG2: Familial visceral myopathy (ORPHA:2604, occasional)
- ADAMTS18: microcornea-myopic chorioretinal atrophy (OMIM:615458, 8/8)
- ADNP: ADNP-related multiple congenital anomalies - intellectual disability - autism spectrum disorder (OMIM:615873, 11/78)
- AFF4: Cognitive impairment-coarse facies-heart defects-obesity-pulmonary involvement-short stature-skeletal dysplasia syndrome (ORPHA:444077, occasional)
- AHI1: Joubert syndrome with ocular anomaly (ORPHA:220493, occasional)
- ALG9: ALG9-CDG (ORPHA:79328, occasional); Gillessen-Kaesbach-Nishimura syndrome (OMIM:263210, 10/10)
- ALX1: frontonasal dysplasia - severe microphthalmia - severe facial clefting syndrome (OMIM:613456, 3/3); Frontonasal dysplasia-severe microphthalmia-severe facial clefting syndrome (ORPHA:306542, frequent)
- ALX3: Frontorhiny (ORPHA:391474, frequent)
- AMER1: Osteopathia striata-cranial sclerosis syndrome (ORPHA:2780, occasional); osteopathia striata with cranial sclerosis (OMIM:300373)
- ANKH: craniometaphyseal dysplasia, autosomal dominant (OMIM:123000, 1/1)
- ANKRD11: KBG syndrome (OMIM:148050, 1/7)
- AP1G1: Usmani-Riazuddin syndrome, autosomal recessive (OMIM:619548, 1/3)
- AP3B1: Hermansky-Pudlak syndrome 2 (OMIM:608233, 2/2)
- ARID1B (AT-rich interaction domain 1B): 6q25.2q25.3 microdeletion syndrome (ORPHA:251056, frequent); Coffin-Siris syndrome 1 (OMIM:135900)
- ARID2: Coffin-Siris syndrome 6 (OMIM:617808, 5/6)
- ARL6: Bardet-Biedl syndrome (ORPHA:110, occasional)
- ASCC3: intellectual developmental disorder, autosomal recessive 81 (OMIM:620700, 1/11)
- ASXL1: Bohring-Opitz syndrome (ORPHA:97297, occasional); Bohring-Opitz syndrome (OMIM:605039, 4/7)
- ASXL2: Shashi-Pena syndrome (OMIM:617190, 4/6)
- ASXL3: Bainbridge-Ropers syndrome (OMIM:615485, 4/20)
- ATN1: congenital hypotonia, epilepsy, developmental delay, and digital anomalies (OMIM:618494)
- ATRX: intellectual disability-hypotonic facies syndrome, X-linked, 1 (OMIM:309580); alpha-thalassemia/impaired intellectual development syndrome, X-linked (OMIM:301040)
- ATXN7L3: Harel-Tora neurodevelopmental syndrome (OMIM:621377, 4/9)
- B3GALNT2: Walker-Warburg syndrome (ORPHA:899, occasional)
- B3GALT6: B3GALT6-related spondylodysplastic Ehlers-Danlos syndrome (ORPHA:536467, very frequent)
- B3GLCT: Peters plus syndrome (OMIM:261540); Peters plus syndrome (ORPHA:709, occasional)
- B4GAT1: Walker-Warburg syndrome (ORPHA:899, occasional)
- B9D1: Meckel syndrome (ORPHA:564, frequent)
- B9D2: Meckel syndrome (ORPHA:564, frequent)
- BAZ1B: Williams syndrome (ORPHA:904, very frequent)
- BBIP1: Bardet-Biedl syndrome (ORPHA:110, occasional)
- BBS1: Bardet-Biedl syndrome (ORPHA:110, occasional)
- BBS10: Bardet-Biedl syndrome (ORPHA:110, occasional)
- BBS12: Bardet-Biedl syndrome (ORPHA:110, occasional)
- BBS2: Bardet-Biedl syndrome (ORPHA:110, occasional)
- BBS4: Bardet-Biedl syndrome (ORPHA:110, occasional)
- BBS5: Bardet-Biedl syndrome (ORPHA:110, occasional)
- BBS7 (Bardet-Biedl syndrome 7): Bardet-Biedl syndrome (ORPHA:110, occasional)
- BBS9: Bardet-Biedl syndrome (ORPHA:110, occasional)
- BCL11B: immunodeficiency 49 (OMIM:617237)
- BCOR: Microphthalmia, Lenz type (ORPHA:568, frequent); microphthalmia, syndromic 2 (OMIM:300166)
- BICRA (BRD4 interacting chromatin remodeling complex associated protein): Coffin-Siris syndrome 12 (OMIM:619325, 3/12)
- BLTP1: Alkuraya-Kucinskas syndrome (OMIM:617822)
- BMP2: short stature, facial dysmorphism, and skeletal anomalies with or without cardiac anomalies 1 (OMIM:617877, 7/12)
- BMP4 (bone morphogenetic protein 4): microphthalmia with brain and digit anomalies (OMIM:607932)
- BRAF: Noonan syndrome with multiple lentigines (ORPHA:500, frequent); LEOPARD syndrome 3 (OMIM:613707, 1/1); Noonan syndrome (ORPHA:648, very frequent); 2 more
- BRD4: Cornelia de Lange syndrome 6 (OMIM:620568, 1/1); Cornelia de Lange syndrome (ORPHA:199, frequent)
- BRPF1: Distal deletion 3p syndrome (ORPHA:1620, frequent)
- BUB1: Mosaic variegated aneuploidy syndrome (ORPHA:1052, occasional)
- BUB1B: Mosaic variegated aneuploidy syndrome (ORPHA:1052, occasional); mosaic variegated aneuploidy syndrome 1 (OMIM:257300)
- BUB3: Mosaic variegated aneuploidy syndrome (ORPHA:1052, occasional)
- BUD23 (BUD23 rRNA methyltransferase and ribosome maturation factor): Williams syndrome (ORPHA:904, very frequent)
- C1GALT1C1: hemolytic uremic syndrome, atypical, 8, with rhizomelic short stature (OMIM:301110, 1/2)
- C2CD3: Orofaciodigital syndrome type 14 (ORPHA:434179, frequent); orofaciodigital syndrome type 14 (OMIM:615948)
- CACHD1: Davis-Wells syndrome (OMIM:621566, 1/2)
- CAMKMT: 2p21 microdeletion syndrome (ORPHA:163693, very frequent)
- CAMTA1: cerebellar dysfunction with variable cognitive and behavioral abnormalities (OMIM:614756, 2/3)
- CANT1: Desbuquois syndrome (ORPHA:1425, frequent)
- CASP2 (caspase 2): intellectual developmental disorder, autosomal recessive 80, with variant lissencephaly (OMIM:620653, 1/3)
- CASZ1: 1p36 deletion syndrome (ORPHA:1606, frequent)
- CBL: Noonan syndrome (ORPHA:648, very frequent); CBL-related disorder (OMIM:613563, 3/3)
- CC2D2A: Meckel syndrome (ORPHA:564, frequent); Joubert syndrome with oculorenal defect (ORPHA:2318, frequent)
- CCNK: intellectual developmental disorder with hypertelorism and distinctive facies (OMIM:618147, 4/4)
- CD96: C syndrome (OMIM:211750); C syndrome (ORPHA:1308, very frequent)
- CDC42: Takenouchi-Kosaki syndrome (OMIM:616737); Takenouchi-Kosaki syndrome (ORPHA:487796, occasional)
- CDC45: Ear-patella-short stature syndrome (ORPHA:2554, frequent)
- CDC6: Ear-patella-short stature syndrome (ORPHA:2554, frequent)
- CDH11: Elsahy-Waters syndrome (OMIM:211380)
- CDH2 (cadherin 2): agenesis of corpus callosum, cardiac, ocular, and genital syndrome (OMIM:618929, 4/9)
- CDK10: Al Kaissi syndrome (OMIM:617694, 9/9)
- CDK13: congenital heart defects, dysmorphic facial features, and intellectual developmental disorder (OMIM:617360, 2/7)
- CDT1: Ear-patella-short stature syndrome (ORPHA:2554, frequent)
- CEP120: Joubert syndrome with ocular anomaly (ORPHA:220493, occasional)
- CEP19: Bardet-Biedl syndrome (ORPHA:110, occasional)
- CEP290: Bardet-Biedl syndrome (ORPHA:110, occasional); Meckel syndrome (ORPHA:564, frequent); Joubert syndrome with oculorenal defect (ORPHA:2318, frequent)
- CEP41: Joubert syndrome with ocular anomaly (ORPHA:220493, occasional)
- CEP57: Mosaic variegated aneuploidy syndrome (ORPHA:1052, occasional)
- CFAP418: Bardet-Biedl syndrome (ORPHA:110, occasional)
- CHD5: parenti-mignot neurodevelopmental syndrome (OMIM:619873, 2/16)
- CHD7: CHARGE syndrome (ORPHA:138, frequent)
- CHD8: intellectual developmental disorder with autism and macrocephaly (OMIM:615032, 1/1)
- CHMP1A: pontocerebellar hypoplasia type 8 (OMIM:614961, 1/6)
- CHST14: Musculocontractural Ehlers-Danlos syndrome (ORPHA:2953, very frequent); Ehlers-Danlos syndrome, musculocontractural type 1 (OMIM:601776)
- CIROZ: visceral heterotaxy 14 (OMIM:621080, 1/1)
- CLCN3: neurodevelopmental disorder with hypotonia and brain abnormalities (OMIM:619512, 1/9)
- CLIP2 (CAP-Gly domain containing linker protein 2): Williams syndrome (ORPHA:904, very frequent)
- COG1: COG1-congenital disorder of glycosylation (OMIM:611209, 2/2); COG1-CDG (ORPHA:263508, frequent)
- COG5: COG5-CDG (ORPHA:263487, frequent)
- COL11A2: Autosomal recessive otospondylomegaepiphyseal dysplasia (ORPHA:1427, occasional)
- COL2A1: Spondylometaphyseal dysplasia, 'corner fracture' type (ORPHA:93315, occasional)
- COL4A1: Walker-Warburg syndrome (ORPHA:899, occasional)
- COX7B: linear skin defects with multiple congenital anomalies 2 (OMIM:300887, occasional)
- CPLANE1: orofaciodigital syndrome type 6 (OMIM:277170); Orofaciodigital syndrome type 6 (ORPHA:2754, frequent)
- CPLX1 (complexin 1): Wolf-Hirschhorn syndrome (ORPHA:280, very frequent)
- CPT2: carnitine palmitoyl transferase II deficiency, neonatal form (OMIM:608836)
- CRELD1: Jeffries-Lakhani neurodevelopmental syndrome (OMIM:620771, 1/18)
- CRPPA: Walker-Warburg syndrome (ORPHA:899, occasional)
- CSGALNACT1: Desbuquois syndrome (ORPHA:1425, frequent)
- CSPP1: Joubert syndrome with Jeune asphyxiating thoracic dystrophy (ORPHA:397715, occasional); Meckel syndrome (ORPHA:564, frequent)
- CTBP1: Wolf-Hirschhorn syndrome (ORPHA:280, very frequent)
- CTCF: CTCF-related neurodevelopmental disorder (OMIM:615502, 2/50); CTCF-related neurodevelopmental disorder (ORPHA:363611, occasional)
- CTNNB1: Osteopathia striata-cranial sclerosis syndrome (ORPHA:2780, occasional)
- CTNND2: Monosomy 5p syndrome (ORPHA:281, very frequent)
- DAG1: Walker-Warburg syndrome (ORPHA:899, occasional)
- DDR2: warburg-cinotti syndrome (OMIM:618175, 3/5)
- DHCR24: desmosterolosis (OMIM:602398, 1/2); Desmosterolosis (ORPHA:35107, frequent)
- DHCR7 (7-dehydrocholesterol reductase): Smith-Lemli-Opitz syndrome (ORPHA:818, frequent); Smith-Lemli-Opitz syndrome (OMIM:270400, 11/11)
- DHODH: Postaxial acrofacial dysostosis (ORPHA:246, very frequent)
- DHRS3: craniosynostosis-scoliosis syndrome (OMIM:621499, 1/1)
- DHX16: neuromuscular disease and ocular or auditory anomalies with or without seizures (OMIM:618733, 1/4)
- DHX30: neurodevelopmental disorder with severe motor impairment and absent language (OMIM:617804, 1/12)
- DIS3L2: Perlman syndrome (ORPHA:2849, frequent)
- DLK1: Temple syndrome due to paternal 14q32.2 microdeletion (ORPHA:254525, occasional); Kagami-Ogata syndrome due to paternal uniparental disomy of chromosome 14 (ORPHA:96334, occasional)
- DLL3 (delta like canonical Notch ligand 3): Autosomal recessive spondylocostal dysostosis (ORPHA:2311, occasional)
- DMRT2: spondylocostal dysostosis 7 (OMIM:621523, 1/1)
- DNAJC30: Williams syndrome (ORPHA:904, very frequent)
- DNM1L: encephalopathy, lethal, due to defective mitochondrial peroxisomal fission 1 (OMIM:614388, 1/1)
- DOK7 (docking protein 7): Fetal akinesia deformation sequence (ORPHA:994, frequent)
- DPF2: Coffin-Siris syndrome 7 (OMIM:618027, 3/8)
- DRG1: Tan-Almurshedi syndrome (OMIM:620641, 3/4)
- DSE: Musculocontractural Ehlers-Danlos syndrome (ORPHA:2953, very frequent)
- DVL1 (dishevelled segment polarity protein 1): autosomal dominant Robinow syndrome 1 (OMIM:180700, 3/6); Autosomal dominant Robinow syndrome (ORPHA:3107, occasional)
- DVL3: Autosomal dominant Robinow syndrome (ORPHA:3107, occasional)
- EBF3: hypotonia, ataxia, and delayed development syndrome (OMIM:617330, 3/8)
- EBP: MEND syndrome (OMIM:300960, 1/1)
- ECE1: Hirschsprung disease, cardiac defects, and autonomic dysfunction (OMIM:613870, 1/1)
- EDN1: Auriculocondylar syndrome (ORPHA:137888, frequent)
- EIF3F: intellectual developmental disorder, autosomal recessive 67 (OMIM:618295, 7/20)
- EIF4H: Williams syndrome (ORPHA:904, very frequent)
- ELN: Williams syndrome (ORPHA:904, very frequent)
- EP300: Rubinstein-Taybi syndrome due to EP300 haploinsufficiency (OMIM:613684, 7/12)
- ERCC1: cerebrooculofacioskeletal syndrome 4 (OMIM:610758, 1/1)
- ERI1: spondyloepimetaphyseal dysplasia, Guo-Campeau type (OMIM:620663, 1/1); Hoxha-Aliu syndrome (OMIM:620662, 1/1)
- ERMARD: 6q terminal deletion syndrome (ORPHA:75857, very frequent)
- ESAM: neurodevelopmental disorder with intracranial hemorrhage, seizures, and spasticity (OMIM:620371, 1/1)
- ESCO2: Roberts-SC phocomelia syndrome (OMIM:268300)
- EXOSC2: retinitis pigmentosa-hearing loss-premature aging-short stature-facial dysmorphism syndrome (OMIM:617763, 1/3)
- EXT1: Trichorhinophalangeal syndrome type 2 (ORPHA:502, very frequent)
- EZH2: Weaver syndrome (ORPHA:3447, very frequent)
- FAM149B1: Orofaciodigital syndrome type 6 (ORPHA:2754, frequent)
- FAM20C: Osteosclerotic bone dysplasia (ORPHA:1832, very frequent); lethal osteosclerotic bone dysplasia (OMIM:259775, occasional)
- FBN1: Shprintzen-Goldberg syndrome (ORPHA:2462, very frequent)
- FBXO11: intellectual developmental disorder with dysmorphic facies and behavioral abnormalities (OMIM:618089)
- FDFT1: squalene synthase deficiency (OMIM:618156, 1/3)
- FEM1B: neurodevelopmental disorder with behavioral, ear, and skeletal abnormalities (OMIM:621263, 2/5)
- FGD1: Aarskog-Scott syndrome (ORPHA:915, frequent)
- FGFR1: Hartsfield syndrome (ORPHA:2117, very frequent); Hartsfield-Bixler-Demyer syndrome (OMIM:615465)
- FGFR2 (fibroblast growth factor receptor 2): Beare-Stevenson cutis gyrata syndrome (OMIM:123790, 1/1); Apert syndrome (OMIM:101200, 1/2)
- FHL1: Uruguay faciocardiomusculoskeletal syndrome (OMIM:300280)
- FKBP6: Williams syndrome (ORPHA:904, very frequent)
- FKRP: Walker-Warburg syndrome (ORPHA:899, occasional)
- FKTN: Walker-Warburg syndrome (ORPHA:899, occasional)
- FLI1: Jacobsen syndrome (ORPHA:2308, frequent)
- FLNA: otopalatodigital syndrome type 2 (OMIM:304120); Melnick-Needles syndrome (OMIM:309350, 1/1)
- FN1: Spondylometaphyseal dysplasia, 'corner fracture' type (ORPHA:93315, occasional)
- FOXE1: Bamforth-Lazarus syndrome (OMIM:241850, 2/7)
- FRA10AC1: neurodevelopmental disorder with growth retardation, dysmorphic facies, and corpus callosum abnormalities (OMIM:620113, 1/5)
- FRAS1: Fraser syndrome (ORPHA:2052, frequent)
- FREM1: BNAR syndrome (OMIM:608980, 1/2)
- FREM2: Fraser syndrome (ORPHA:2052, frequent)
- FRMD4A (FERM domain containing 4A): severe intellectual disability-corpus callosum agenesis-facial dysmorphism-cerebellar ataxia syndrome (OMIM:616819); Severe intellectual disability-corpus callosum agenesis-facial dysmorphism-cerebellar ataxia syndrome (ORPHA:466688, frequent)
- FRYL: Pan-Chung-Bellen syndrome (OMIM:621049, 1/14)
- FZD2: Autosomal dominant Robinow syndrome (ORPHA:3107, occasional); autosomal dominant omodysplasia (OMIM:164745, 1/2)
- GABRD: 1p36 deletion syndrome (ORPHA:1606, frequent)
- GALNT2: congenital disorder of glycosylation, type iit (OMIM:618885, 7/7)
- GBA1: Fetal Gaucher disease (ORPHA:85212, frequent)
- GINS3: Meier-Gorlin syndrome 9 (OMIM:621512, 7/7)
- GLDN: Fetal akinesia deformation sequence (ORPHA:994, frequent)
- GLE1: Lethal congenital contracture syndrome type 1 (ORPHA:1486, frequent)
- GLI2: holoprosencephaly 9 (OMIM:610829, 1/4)
- GLI3 (GLI family zinc finger 3): Pallister-Hall syndrome (ORPHA:672, frequent); Pallister-Hall syndrome (OMIM:146510, very rare)
- GMNN: Meier-Gorlin syndrome 6 (OMIM:616835, 2/3); Ear-patella-short stature syndrome (ORPHA:2554, frequent)
- GNAI3: auriculocondylar syndrome 1 (OMIM:602483); Auriculocondylar syndrome (ORPHA:137888, frequent)
- GNB1: intellectual developmental disorder, autosomal dominant 42 (OMIM:616973, 1/13)
- GPC3: Simpson-Golabi-Behmel syndrome (ORPHA:373, frequent)
- GPC4: Simpson-Golabi-Behmel syndrome (ORPHA:373, frequent)
- GPC6: Autosomal recessive omodysplasia (ORPHA:93329, very frequent)
- GPRASP2: X-linked external auditory canal atresia-dilated internal auditory canal-facial dysmorphism syndrome (OMIM:301018, 1/4)
- GPT2: glutamate pyruvate transaminase 2 deficiency (OMIM:616281, 1/3)
- GPX4: spondylometaphyseal dysplasia, Sedaghatian type (OMIM:250220)
- GRIP1: Fraser syndrome (ORPHA:2052, frequent)
- GTF2I: Williams syndrome (ORPHA:904, very frequent)
- GTF2IRD1: Williams syndrome (ORPHA:904, very frequent)
- GTF2IRD2: Williams syndrome (ORPHA:904, very frequent)
- H3-3A (H3.3 histone A): Bryant-Li-Bhoj neurodevelopmental syndrome 1 (OMIM:619720, 4/33)
- H4C9: Tessadori-Van Haaften neurodevelopmental syndrome 4 (OMIM:619951, 1/3)
- HBA1: Alpha-thalassemia-intellectual disability syndrome linked to chromosome 16 (ORPHA:98791, frequent)
- HBA2: Alpha-thalassemia-intellectual disability syndrome linked to chromosome 16 (ORPHA:98791, frequent)
- HDAC8: Cornelia de Lange syndrome (ORPHA:199, frequent)
- HERC1: macrocephaly, dysmorphic facies, and psychomotor retardation (OMIM:617011); Megalencephaly-severe kyphoscoliosis-overgrowth syndrome (ORPHA:457359, frequent)
- HES7: Autosomal recessive spondylocostal dysostosis (ORPHA:2311, occasional)
- HOXB1: facial paresis, hereditary congenital, 3 (OMIM:614744, 2/2)
- HOXD13: VACTERL/VATER association (ORPHA:887, occasional)
- HRAS: Costello syndrome (ORPHA:3071, occasional); Costello syndrome (OMIM:218040)
- HS2ST1: neurofacioskeletal syndrome with or without renal agenesis (OMIM:619194, 2/4)
- HS6ST2: Paganini-Miozzo syndrome (OMIM:301025, 2/2)
- HSPG2: Dyssegmental dysplasia, Silverman-Handmaker type (ORPHA:1865, occasional); 1p36 deletion syndrome (ORPHA:1606, frequent); Silverman-Handmaker type dyssegmental dysplasia (OMIM:224410, 1/2); 1 more
- HUWE1: intellectual developmental disorder, X-linked, syndromic, Turner type (OMIM:309590, 8/19)
- HYLS1 (HYLS1 centriolar and ciliogenesis associated): Hydrolethalus (ORPHA:2189, frequent)
- IFT140: short-rib thoracic dysplasia 9 with or without polydactyly (OMIM:266920, 1/1)
- IFT172: Bardet-Biedl syndrome (ORPHA:110, occasional)
- IFT27: Bardet-Biedl syndrome (ORPHA:110, occasional)
- IFT74: Bardet-Biedl syndrome (ORPHA:110, occasional)
- IL6ST: immunodeficiency 94 with autoinflammation and dysmorphic facies (OMIM:619750, 1/1)
- INPP5E: Joubert syndrome with ocular anomaly (ORPHA:220493, occasional)
- INPPL1: opsismodysplasia (OMIM:258480, 1/5)
- IPO8: VISS syndrome (OMIM:619472, 1/9)
- ITCH: Syndromic multisystem autoimmune disease due to Itch deficiency (ORPHA:228426, occasional); syndromic multisystem autoimmune disease due to ITCH deficiency (OMIM:613385)
- KAT6A: KAT6-related intellectual disability-craniofacial anomalies-cardiac defects syndrome (ORPHA:457193, frequent); autosomal dominant intellectual disability-craniofacial anomalies-cardiac defects syndrome (OMIM:616268)
- KAT6B: blepharophimosis - intellectual disability syndrome, SBBYS type (OMIM:603736); Blepharophimosis-intellectual disability syndrome, SBBYS type (ORPHA:3047, very frequent)
- KCNAB2: 1p36 deletion syndrome (ORPHA:1606, frequent)
- KCNH1: Zimmermann-Laband syndrome 1 (OMIM:135500)
- KCTD1: scalp-ear-nipple syndrome (OMIM:181270, 1/12)
- KDM2B: neurodevelopmental disorder with congenital cardiac defects and variable renal and ocular abnormalities (OMIM:621474, 1/1)
- KDM4B: intellectual developmental disorder, autosomal dominant 65 (OMIM:619320, 1/9)
- KDM6A: Kabuki syndrome 1 (OMIM:147920, 1/6)
- KIAA0586: Joubert syndrome with Jeune asphyxiating thoracic dystrophy (ORPHA:397715, occasional)
- KIAA0753 (KIAA0753): Joubert syndrome 38 (OMIM:619476, 2/2); short-rib thoracic dysplasia 21 without polydactyly (OMIM:619479, 1/4); Orofaciodigital syndrome type 6 (ORPHA:2754, frequent)
- KIF21A: Fetal akinesia deformation sequence (ORPHA:994, frequent)
- KIF7: Hydrolethalus (ORPHA:2189, frequent); acrocallosal syndrome (OMIM:200990, occasional); Orofaciodigital syndrome type 6 (ORPHA:2754, frequent)
- KMT2B: intellectual developmental disorder, autosomal dominant 68 (OMIM:619934, 1/9)
- KMT2D: Kabuki syndrome 1 (OMIM:147920, 1/6)
- KRAS: cardiofaciocutaneous syndrome 2 (OMIM:615278); Noonan syndrome (ORPHA:648, very frequent); cardiofaciocutaneous syndrome 1 (OMIM:115150); 2 more
- LARGE1: Walker-Warburg syndrome (ORPHA:899, occasional)
- LETM1: Wolf-Hirschhorn syndrome (ORPHA:280, very frequent)
- LFNG: Autosomal recessive spondylocostal dysostosis (ORPHA:2311, occasional)
- LIMK1: Williams syndrome (ORPHA:904, very frequent)
- LRP2: Donnai-Barrow syndrome (ORPHA:2143, very frequent); Donnai-Barrow syndrome (OMIM:222448, 7/11)
- LUZP1: 1p36 deletion syndrome (ORPHA:1606, frequent)
- LZTFL1: Bardet-Biedl syndrome (ORPHA:110, occasional)
- LZTR1: Noonan syndrome (ORPHA:648, very frequent); Noonan syndrome 2 (OMIM:605275, 14/14)
- MAB21L1 (mab-21 like 1): cerebellar, ocular, craniofacial, and genital syndrome (OMIM:618479)
- MAD1L1: mosaic variegated aneuploidy syndrome 7 with inflammation and tumor predisposition (OMIM:620189, 1/1)
- MAF: Aymé-Gripp syndrome (ORPHA:1272, frequent); Ayme-Gripp syndrome (OMIM:601088, occasional)
- MAGEL2: Fetal akinesia deformation sequence (ORPHA:994, frequent)
- MAP1B: periventricular nodular heterotopia 9 (OMIM:618918, 1/1)
- MAP2K1: cardiofaciocutaneous syndrome 1 (OMIM:115150); Cardiofaciocutaneous syndrome (ORPHA:1340, frequent)
- MAP2K2: Neurofibromatosis-Noonan syndrome (ORPHA:638, very frequent); cardiofaciocutaneous syndrome 1 (OMIM:115150); Cardiofaciocutaneous syndrome (ORPHA:1340, frequent)
- MAP3K7: cardiospondylocarpofacial syndrome (OMIM:157800, 6/7)
- MAPK1: Noonan syndrome 13 (OMIM:619087, 6/7)
- MAPRE2: skin creases, congenital symmetric circumferential, 2 (OMIM:616734, 2/4); Multiple benign circumferential skin creases on limbs (ORPHA:2505, occasional)
- MARK2: autosomal dominant intellectual developmental disorder 76 (OMIM:621285, 1/13)
- MAU2: Cornelia de Lange syndrome 7 (OMIM:621570, 2/19); Cornelia de Lange syndrome (ORPHA:199, frequent)
- MBTPS1: spondyloepiphyseal dysplasia, kondo-fu type (OMIM:618392, 1/1)
- MDGA2: developmental and epileptic encephalopathy 122 (OMIM:621608, 1/8)
- MED12: blepharophimosis - intellectual disability syndrome, MKB type (OMIM:300895, 2/5)
- MED16: Guillouet-Gordon syndrome (OMIM:621220, 3/20)
- MEG3: Temple syndrome due to paternal 14q32.2 microdeletion (ORPHA:254525, occasional); Kagami-Ogata syndrome due to paternal uniparental disomy of chromosome 14 (ORPHA:96334, occasional)
- MEGF8: MEGF8-related Carpenter syndrome (OMIM:614976, 2/5)
- MESD: osteogenesis imperfecta, type 20 (OMIM:618644, 2/5)
- MESP2: Autosomal recessive spondylocostal dysostosis (ORPHA:2311, occasional)
- METTL27: Williams syndrome (ORPHA:904, very frequent)
- MGAT2: MGAT2-congenital disorder of glycosylation (OMIM:212066); MGAT2-CDG (ORPHA:79329, occasional)
- MID1: X-linked Opitz G/BBB syndrome (OMIM:300000, 1/7); Opitz GBBB syndrome (ORPHA:2745, occasional)
